Organism: Bos taurus
Source: Gene Ontology annotations
Aspect: molecular function
Evidence codes: IBA biological aspect of ancestor; IEA electronic annotation

Genes annotated directly (2):
- BBS1 (Bardet-Biedl syndrome 1): enables, IEA
- PTCH1: enables, IEA

Genes annotated directly: enables, IBA; IEA (4):
DHH, IHH, SHH, SMO

GO term: patched binding
Binding to a patched (ptc) protein, a receptor for hedgehog proteins.
Identifier: GO:0005113
Synonyms: ptc binding
Parent terms: is a signaling receptor binding
